GO term: negative regulation of systemic arterial blood pressure
Species: Gallus gallus
Database: Gene Ontology annotations
Description: The process that reduces the force with which blood travels through the systemic arterial circulatory system.
Identifier: GO:0003085
Parent terms: is a negative regulation of blood pressure; part of regulation of systemic arterial blood pressure
Child terms with annotated genes: norepinephrine-epinephrine-mediated vasodilation involved in regulation of systemic arterial blood pressure (2); angiotensin-mediated vasodilation involved in regulation of systemic arterial blood pressure (1)
Aspect: biological process
Evidence codes: IBA biological aspect of ancestor; IEA electronic annotation

Genes annotated directly (3):
- BMPR2 (bone morphogenetic protein receptor type 2): involved in, IEA
- GPR37L1 (G protein-coupled receptor 37 like 1): involved in, IEA
- NPPA (natriuretic peptide A): involved in, IBA

Further genes annotated to more specific terms (3):
AGTR2, ADRB1, A0A8V0YDX3
